Gene set: sulfasalazine CTD 00006719
Species: Homo sapiens
Database: Enrichr library DSigDB
Set type: genes related to a drug: targets, kinase assay hits, perturbation signatures and literature links
Resource: http://tanlab.ucdenver.edu/DSigDB/DSigDBv1.0/

Genes (59):
TNF CSF2 SLC46A1 NAT2 TDO2 CASP3 OPRM1 INSR THRB F3 ITGAM IL10 CXCL1 MAPT HIF1A IL1B HPGD TNFSF11 IKBKB HGF CYP2D6 ABCG2 CYP1A2 RIPK2 TBXAS1
IFNG NR3C1 SLC7A11 SELE NFE2L2 CXCL8 MMP9 EGFR MTHFR IL2 GDNF NFKB1 CYP2C9 DIO1 MICA VCAM1 IL6 TNFRSF11B BAX IL2RA TPM3 CYP3A4 BCL2 DIO2 ICAM1
CASP9 IDO1 NFKBIA CYP27B1 RELA ITGB2 TYMP PLA2G1B AIFM1
